Pathway: Threonine biosynthesis
Species: Rattus norvegicus
Database: PANTHER Pathway, Enrichment Map gene sets
Identifier: P02781
Note: members projected from human orthologs

Genes (1):
- Thnsl1 (threonine synthase-like 1)
